branch elongation involved in ureteric bud branching
Gallus gallus, Gene Ontology annotations

The growth of a branch of the ureteric bud along its axis.

Identifier: GO:0060681
Parent terms: is a branch elongation of an epithelium; part of branching involved in ureteric bud morphogenesis; part of ureteric bud elongation
Aspect: biological process
Evidence codes: ISS sequence or structural similarity

Genes annotated directly (1):
- FGF1 (fibroblast growth factor 1): involved in, ISS
